Organism: Arabidopsis thaliana
Source: Plant Cistrome DAP-seq (O'Malley et al. 2016)
Assay: DAP-seq on native, methylated leaf genomic DNA
Peaks: 1965
Target rule: peak summit from 1,000 bp upstream to 200 bp downstream of the gene start

Genes with a peak near their start (905):
AAC1, AAC2, AAE11, AAE2, ABCB1, ABCB6, ABCE3, ACD1, ACO2, ACR3, ACR6, ACR7, ADG1, ADS1, AGD6, AGL49, AGL50, AGL53, AGL66, AGL81, AGL82, AGL89, AGL97, AGL98, AGP1,
AGP15, AGP17, AGP18, AGP20, AGP4, ALMT6, AOC1, APA1, APEM9, APK, APX5, ARF8, ARO1, ARP2, ARR15, ASA1, ASL5, AT1G01225, AT1G01710, AT1G01830, AT1G01840, AT1G01880, AT1G02490, AT1G02810, AT1G03240,
AT1G03710, AT1G04030, AT1G04380, AT1G04425, AT1G04680, AT1G04890, AT1G05220, AT1G05575, AT1G05660, AT1G05785, AT1G06148, AT1G06475, AT1G07190, AT1G07473, AT1G07476, AT1G08210, AT1G10090, AT1G10980, AT1G11360, AT1G11915, AT1G12080, AT1G14260, AT1G15140, AT1G15150, AT1G15320,
AT1G15330, AT1G16100, AT1G16630, AT1G17670, AT1G18550, AT1G18560, AT1G19110, AT1G19170, AT1G19490, AT1G19970, AT1G19980, AT1G20060, AT1G20065, AT1G20170, AT1G20180, AT1G20540, AT1G21320, AT1G21510, AT1G21920, AT1G22767, AT1G23710, AT1G23790, AT1G25240, AT1G25370, AT1G30600,
AT1G30690, AT1G30860, AT1G31335, AT1G32410, AT1G32730, AT1G33850, AT1G33930, AT1G35340, AT1G35510, AT1G47800, AT1G48180, AT1G49870, AT1G51370, AT1G51405, AT1G51830, AT1G52810, AT1G52860, AT1G52870, AT1G53025, AT1G53600, AT1G53935, AT1G53950, AT1G53980, AT1G54020, AT1G54410,
AT1G54420, AT1G55220, AT1G60070, AT1G62333, AT1G62780, AT1G63100, AT1G63295, AT1G63300, AT1G64210, AT1G64760, AT1G65080, AT1G67035, AT1G67340, AT1G67570, AT1G67590, AT1G68340, AT1G68350, AT1G68490, AT1G68526, AT1G69190, AT1G69350, AT1G70340, AT1G72250, AT1G72410, AT1G75640,
AT1G75650, AT1G76220, AT1G76370, AT1G76460, AT1G76640, AT1G76910, AT1G76980, AT1G76994, AT1G77060, AT1G77250, AT1G77620, AT1G77660, AT1G78520, AT1G78620, AT1G78865, AT1G79720, AT1G80280, AT2G01023, AT2G02960, AT2G05920, AT2G10950, AT2G12461, AT2G13422, AT2G14290, AT2G14378,
AT2G14846, AT2G16270, AT2G17030, AT2G17990, AT2G19090, AT2G20250, AT2G20590, AT2G20790, AT2G21300, AT2G21980, AT2G22610, AT2G23040, AT2G23270, AT2G23755, AT2G24240, AT2G24580, AT2G25430, AT2G25890, AT2G26340, AT2G27460, AT2G28140, AT2G28330, AT2G28620, AT2G29880, AT2G30020,
AT2G30350, AT2G30830, AT2G30930, AT2G32520, AT2G32905, AT2G32910, AT2G33140, AT2G33300, AT2G34186, AT2G34190, AT2G36300, AT2G36560, AT2G37070, AT2G37320, AT2G37362, AT2G38070, AT2G38160, AT2G40765, AT2G41710, AT2G42110, AT2G42300, AT2G42970, AT2G42975, AT2G43110, AT2G43560,
AT2G43580, AT2G43690, AT2G44760, AT2G45434, AT2G45780, AT2G46160, AT2G46190, AT2G46192, AT2G46375, AT2G46787, AT2G47360, AT2G47640, AT2G47740, AT3G01010, AT3G01015, AT3G01060, AT3G01230, AT3G01980, AT3G02120, AT3G02190, AT3G02200, AT3G02640, AT3G02645, AT3G02650, AT3G02840,
AT3G02890, AT3G03130, AT3G03140, AT3G03773, AT3G04360, AT3G04960, AT3G04990, AT3G05110, AT3G05152, AT3G05165, AT3G05625, AT3G05990, AT3G06000, AT3G06778, AT3G06962, AT3G07320, AT3G07620, AT3G09060, AT3G11450, AT3G12870, AT3G12880, AT3G14185, AT3G14190, AT3G14750, AT3G14760,
AT3G15548, AT3G15550, AT3G15830, AT3G15890, AT3G16280, AT3G16600, AT3G17430, AT3G21620, AT3G21940, AT3G22410, AT3G23600, AT3G24850, AT3G25950, AT3G25970, AT3G26050, AT3G26115, AT3G27360, AT3G27540, AT3G27968, AT3G27970, AT3G28620, AT3G28640, AT3G28660, AT3G29033, AT3G29195,
AT3G42725, AT3G44450, AT3G44700, AT3G44710, AT3G44870, AT3G45220, AT3G45420, AT3G45880, AT3G46280, AT3G46668, AT3G46810, AT3G47543, AT3G47550, AT3G47830, AT3G48940, AT3G49142, AT3G49150, AT3G49630, AT3G49840, AT3G50337, AT3G51230, AT3G51280, AT3G51720, AT3G51930, AT3G52110,
AT3G52700, AT3G52800, AT3G53070, AT3G53380, AT3G53390, AT3G53730, AT3G55840, AT3G56460, AT3G56470, AT3G56810, AT3G57890, AT3G58110, AT3G59440, AT3G59765, AT3G60320, AT3G60750, AT3G60850, AT3G60897, AT3G61118, AT3G61160, AT3G61560, AT3G62070, AT3G62080, AT3G62120, AT3G62180,
AT3G62190, AT3G62710, AT3G63400, AT4G01230, AT4G01245, AT4G01290, AT4G01340, AT4G01610, AT4G01860, AT4G01865, AT4G01960, AT4G02005, AT4G02010, AT4G02410, AT4G02760, AT4G02800, AT4G03010, AT4G03115, AT4G03120, AT4G03600, AT4G03610, AT4G04980, AT4G10000, AT4G10010, AT4G10370,
AT4G10650, AT4G10845, AT4G11040, AT4G12115, AT4G13170, AT4G13180, AT4G13710, AT4G13790, AT4G13918, AT4G14290, AT4G14300, AT4G14320, AT4G14330, AT4G14600, AT4G15140, AT4G15830, AT4G15840, AT4G16490, AT4G17000, AT4G17840, AT4G18422, AT4G18570, AT4G19150, AT4G19250, AT4G21323,
AT4G21903, AT4G22120, AT4G23103, AT4G23500, AT4G24050, AT4G24265, AT4G25300, AT4G26380, AT4G26490, AT4G28230, AT4G28370, AT4G29780, AT4G29950, AT4G30130, AT4G31570, AT4G31830, AT4G32820, AT4G32924, AT4G32930, AT4G34730, AT4G35725, AT4G35730, AT4G36230, AT4G36245, AT4G36660,
AT4G37022, AT4G37210, AT4G37710, AT4G37880, AT4G38980, AT4G39240, AT4G39630, AT4G39672, AT5G01420, AT5G01910, AT5G02090, AT5G02460, AT5G03100, AT5G03660, AT5G03700, AT5G03870, AT5G03880, AT5G03990, AT5G04710, AT5G05800, AT5G07152, AT5G07572, AT5G09800, AT5G10310, AT5G10400,
AT5G10410, AT5G10590, AT5G11600, AT5G11970, AT5G13100, AT5G13845, AT5G14480, AT5G14550, AT5G14730, AT5G15500, AT5G15510, AT5G15610, AT5G16250, AT5G16450, AT5G16990, AT5G17140, AT5G19110, AT5G19120, AT5G19270, AT5G23400, AT5G23700, AT5G23830, AT5G24352, AT5G24610, AT5G24650,
AT5G25510, AT5G25520, AT5G25590, AT5G25920, AT5G26600, AT5G27440, AT5G27550, AT5G27560, AT5G37010, AT5G37940, AT5G37950, AT5G38300, AT5G38490, AT5G38500, AT5G38840, AT5G39200, AT5G40250, AT5G40320, AT5G40570, AT5G40645, AT5G40750, AT5G41140, AT5G41850, AT5G41860, AT5G42200,
AT5G43570, AT5G44040, AT5G44050, AT5G44375, AT5G44600, AT5G45690, AT5G45700, AT5G46500, AT5G46600, AT5G46900, AT5G47920, AT5G48310, AT5G48360, AT5G48460, AT5G48560, AT5G48605, AT5G49138, AT5G49380, AT5G52710, AT5G52770, AT5G52780, AT5G53050, AT5G53310, AT5G54000, AT5G54569,
AT5G55180, AT5G55520, AT5G55670, AT5G55830, AT5G56120, AT5G57700, AT5G57950, AT5G59613, AT5G59616, AT5G59700, AT5G59930, AT5G59970, AT5G60530, AT5G60680, AT5G61190, AT5G61450, AT5G63370, AT5G64910, AT5G65180, AT5G65580, AT5G65600, AT5G65609, AT5G65610, AT5G65900, AT5G66370,
AT5G66607, AT5G66650, AT5G66770, AT5G66950, AT5G67050, ATBFRUCT1, ATCHX5, ATCS, ATH9, ATL43, ATMDAR2, ATN, ATSAC1B, ATXRCC1, AUR1, AUR2, AZG1, BAP2, BAT1, BEN1, BGAL11, BGAL3, BGLU15, BGLU45, BIN4,
BOA, BRX-LIKE3, BTI2, BTI3, bZIP42, CAB1, CAK4, CalS7, CAT6, CCD7, CCR2, CDA1, CDC20.1, CDC20.2, CDC20.5, CDKD1;1, CDKD1;3, CGA1, CIP8, CLV1, CML38, CMPG1, CNGC9, COAD, CPK16,
CRK3, CRK31, CRK32, CSLC6, CSLD5, CSY3, CYC1BAT, CYCA1;1, CYCB1;3, CYCB1;4, CYCB2;1, CYCB2;2, CYCB2;3, CYCB2;4, CYP710A1, CYP716A2, CYP71A14, CYP81D4, CYP81K2, CYP94B2, CYP94D1, CYP96A3, CYP98A3, DAR7, DAZ3,
DFL1, DGK4, DGL1, DIS2, DL1, DPL1, DRP5A, DXPS1, ECT10, EDA18, EDA32, EDE1, EDL2, EIF3B-2, EIF4B2, ELF9, ELIP1, EMB1241, emb1473, EMB2279, EMB2753, EMB2758, EMB2786, EMB3011, ENOC,
ENODL12, ENODL13, ENODL14, ENODL15, ENODL16, ENODL3, ENODL4, ERL1, ERL2, ET2, EXPA12, EXPB2, EXPB3, EXT3, F3H, FACE2, FAS2, FBS1, FLN2, FRO4, FRS4, ftsh7, G6PD5, GA20OX3, GAF1,
GASA5, GATA16, GATA7, GC4, GEX3, GGH3, GGT1, GH9B7, GI, GL2, GLU1, GolS2, GPAT8, GR1, GSA1, GSL1, GSL12, GSTL2, GTE2, GTE7, GTE8, GUT15, GXM3, HAP2, HB-7,
HBT, HCF164, HIK, HMG1, HOG1, HON5, HTA7, HVA22B, HVA22E, HVA22J, HY5, ICK5, ILR1, IMK2, IMS1, ING1, IQD26, IRX14, ISU2, KAPP, KCS15, KCS18, KCS5, KINESIN-12B, LBD23,
LBD24, LCD, LEJ2, LHCB4.1, LHCB5, LNO1, LON2, LYM3, MAD2, MAP1B, MAP2A, MAP65-4, MAPKKK14, MAPR3, MBP1, MBR2, MC4, MCCA, MDAR1, MEE9, MIPS1, MIR157b, MIR395a, MIR395b, MIR398c,
MIR774a, MIR827, MIR833a, MIR859, MIR865, MK, MLS, MRH1, MRLK, MSS3, MYB114, MYB3R-3, MYB49, NAC077, NACA3, NAKR2, NDL3, NEF1, NET1D, NF-YB6, NHL2, NPSN13, OASC, OPT1, OPT6,
OTP43, PAL2, PDCB4, PDCB5, PDE320, PDE337, PFA-DSP1, PG2, PGAZAT, PGIP1, PGSIP1, PHO2, PHS1, PHT4;1, PHT4;6, PI-4KBETA2, PIP1;4, PIP2;8, PLE, PLP4, PMDH2, PME5, PMM, PnsB2, PnsB5,
PPK1, PQL3, PRR5, PRR9, PS1, PS2, PSK4, PTR4, PTR5, PUM3, PXY, QWRF6, RAC3, RALFL18, RAN-1, RAPTOR1, RbcX1, RBP1, RCI3, RD28, RDR2, RGLG4, RKD1, RL1, RL3,
RL5, ROC1, ROP9, ROPGEF1, ROPGEF14, ROPGEF2, ROPGEF3, ROPGEF6, ROT4, RR19, RRP45a, RS2Z33, RST1, SAM1, SAUR36, SAUR9, SBH2, SCAMP4, SCAR4, SCN1, SCRL11, SD1-29, SDD1, SDG2, SDG35,
SDH2-1, SDH2-2, SERAT1;1, SK12, sks8, SLP2, SPL12, SRG1, STN8, STOP1, STP1, SULTR3;1, SUS2, SVL2, SYP111, SYP112, TES, TET17, TIC, TKL, TPX2, TRM12, TRM5, TTN1, TUB7,
TUB8, TWD1, TYRDC, UBC10, UBC19, UBC20, UBC22, UBC35, UBC5, UBQ10, UCH3, UGT76E12, UGT84A3, UMAMIT40, UNE18, UVI4-LIKE, VHA-E3, VOZ1, VPS2.2, WIP2, WLIM1, WOX13, WRKY17, WRKY25, WRKY33,
WRKY47, XT1, XTH9, XW6, Y14

Regulon: MYB3R4 binding targets
Family: MYB
GEO sample: GSM1925443
